Organism: Homo sapiens
Source: Enrichr library Rummagene kinases
Set type: gene sets mined from supplementary tables of open-access papers
Resource: https://rummagene.com/

Genes (261):
AARSD1, ABHD14B, ACY1, ADPRM, AEN, ALKBH7, ARL6IP4, ATIC, ATP5MC2, ATP5PO, ATP7A, BCS1L, BIRC6, BMPR2, BNIP1, BTF3, CAMLG, CCDC59, CCNB1IP1, CCNG1, CCT4, CFAP68, CHCHD6, CLNS1A, CMC1,
CMSS1, CNBP, COA6, COQ8A, COX14, COX5A, COX5B, COX7A2L, COX7C, DDX41, DIMT1, DMAC1, DNPH1, DPH5, DYRK1A, EEF1A1, EEF1A1P5, EEF1B2, EEF2, EIF2D, EIF2S2, EIF3D, EIF3E, EIF3F, EIF3H,
EIF3L, EIF3M, EIF4B, ERCC4, FAM162A, FAU, FKBP9, GARIN1A, GOLM2, GRK6, HIGD2A, HIGD2B, HINT1, HMGA1, HNRNPA1, HNRNPA1L2, HNRNPA1L3, IGBP1, IGBP1C, IMP3, IMP4, IMPDH2, KCNMB3, KGD4, LETMD1,
LIAS, LRRC37A, LRRC37A2, LRRC37A3, LRRC37B, LTA4H, LYRM4, MAP3K2, MECR, MEGF8, METTL5, MPST, MRPL10, MRPL22, MRPL23, MRPL44, MRPL46, MRPS27, MRPS5, MRTFB, MTHFD1L, MYG1, MZT2A, MZT2B, NACA,
NAP1L1, NCOA1, NDUFA10, NDUFAF2, NDUFS4, NDUFS5, NDUFV1, NHP2, NIFK, NOA1, NOAZFP, NOP16, NOP53, NOPCHAP1, NPM1, NSA2, NT5C, NUDCD2, NUDT2, OLA1, OXA1L, PABPC1, PABPC3, PCGF1, PCYOX1,
PFDN5, POLR1D, POLR1E, PPA1, PRELID1, PRMT1, PRR7, PTGES3L-AARSD1, PTPRF, PTRHD1, RACK1, RGS10, RIPK1, RPL10A, RPL11, RPL12, RPL13, RPL13A, RPL14, RPL15, RPL17, RPL18, RPL18A, RPL19, RPL21,
RPL22, RPL22L1, RPL23, RPL23A, RPL24, RPL26, RPL26L1, RPL27, RPL27A, RPL28, RPL29, RPL3, RPL30, RPL31, RPL32, RPL34, RPL35A, RPL36, RPL37, RPL37A, RPL37AP8, RPL38, RPL39, RPL4, RPL5,
RPL6, RPL7, RPL7A, RPLP0, RPLP0P6, RPLP1, RPLP2, RPS11, RPS12, RPS13, RPS14, RPS15, RPS15A, RPS16, RPS17, RPS18, RPS19, RPS2, RPS20, RPS21, RPS23, RPS24, RPS25, RPS26, RPS26P11,
RPS27, RPS27A, RPS27L, RPS28, RPS29, RPS3, RPS3A, RPS4X, RPS5, RPS6, RPS6KC1, RPS7, RPS8, RPS9, RPSA, RPSA2, RSL1D1, RSL24D1, SANBR, SCYL2, SECISBP2L, SF3B6, SLC25A26, SLC25A3, SLC25A5,
SLX4, SLX9, SMPD1, SNRPD2, SNRPE, SON, SOS2, SPATA24, STOML2, SYNJ1, TAF4B, TAF9, TBCA, THAP4, THG1L, THOC3, TMCO6, TMEM18, TMEM258, TOMM20, TP53BP1, TPT1, TPT1P8, TRMT112, UBR3,
UBXN1, UCP3, UIMC1, UQCRH, UQCRHL, UQCRQ, VPS51, WDR74, YBX1, ZMYM4, ZNF641

Gene list: PMC10170152-41392 2023 1401 MOESM2 ESM.xls-Sheet1-5-FU STK36
Study: PMC10170152
